microRNA set: negative regulation of branching morphogenesis of a nerve (GO:2000173)
Species: Rattus norvegicus
Database: miEAA, GO Annotations indirect mature

microRNAs (2):
- rno-miR-450a-5p
- rno-miR-203a-3p
